# lead ion transmembrane transporter activity

Organism: Rattus norvegicus
Source: Gene Ontology annotations
Aspect: molecular function
Evidence codes: IBA biological aspect of ancestor; IDA direct assay; ISO sequence orthology

Enables the transfer of lead (Pb) ions from one side of a membrane to the other.

Genes annotated directly (1):
- Slc11a2 (solute carrier family 11 member 2): enables, IDA PMID:9242408; IBA; ISO

Identifier: GO:0015094
Parent terms: is a metal ion transmembrane transporter activity
